BL1691 (MAD1L1)
Homo sapiens, Harmonizome dataset NURSA Protein Complexes

Set type: protein complex
Association: protein-protein complex associations by identification of protein in complex recovered using IP-MS
Measurement: protein complex by immuno-precipitation followed by mass spectrometry

Genes (355):
DDX5, BAX, UBE2N, PATL1, PSME3, FNBP4, DDX17, TRPC5, CLTC, NUMBL, PDCD6, ARFIP1, ENO1, SPR, NUP93, CHRAC1, CCT3, PAK2, CAND1, RABGAP1, DSP, BAG2, NUP205, RANBP6, CNOT12,
ANP32E, TUBB7P, PFKM, DYNC1H1, EFHD2, TUBA3E, QARS, H2AZ2, EEF1G, TUBB3, DCTN1, TBC1D9B, CUL2, IPO7, HSPA1A, YKT6, PTBP3, KPNA2, BRAT1, HSP90AA1, PMVK, RUFY1, HSPBP1, EIF3I, HSPB1,
HSPA5, MARS1, TRIP11, ETF1, GCLM, PSMD14, PLIN3, COQ6, TUBB2A, RPA2, PHGDH, TBC1D4, TCP1, AHSA1, DAB2, COPA, FKBP15, YWHAG, UBE2K, FLYWCH2, DNM1L, UBE2Z, SKP1, TLN1, CKAP5,
ACACA, CAPZB, CTNND1, PCBP3, VIM, EIF3C, AIP, CLINT1, ARHGAP1, CNN2, ACTG1, LDHA, FHL3, CCT8, CLASP1, ACTA1, ATG3, KIF23, CDK2, ARCN1, DDX39A, USO1, BABAM1, PLOD1, EPRS1,
PDCD4, BAG6, CAPZA1, HSPA8, GCFC2, C4B, CCT2, EIF2S1, TTN, MAP2K1, TRIP13, DIAPH1, API5, CEP170, RPL11, IPO5, EIF3E, NADSYN1, SEC16A, IQSEC2, TUBB, RIN1, EPPK1, RAB3GAP2, EIF2S3,
DDIT4, CAPG, DDX19A, CAPNS1, VARS1, RFC3, HSPA6, UBA1, RAB10, PBK, ARHGEF1, ABHD14B, RFC4, SNX2, RUVBL2, FAT1, DDB1, GAPDH, COPG1, STAT5B, USP10, IARS1, SACK1A, EIF2A, DSG1,
CNOT1, UBC, DDX3X, UCHL5, DNM2, PML, CCT6A, PCMT1, EIF3F, UBL4A, UBA52, DDX6, SCYL2, PIF1, CNOT10, GGA2, ARF4, DCTN2, MYL6, FAM161A, FEN1, SPAG5, MAP2K2, HAT1, XPO1,
OTULIN, AHNAK, STIP1, RIC8B, TUBB2B, RARS1, CSE1L, PPFIBP1, CTNNA1, GIGYF1, ADD3, ACTG2, SH3GLB1, OTUD6B, YWHAE, PSMD5, DCD, RFC2, PFKL, COPZ1, HSPD1, DIAPH3, EEF1B2, PUM1, UBE2S,
RANGAP1, CCT4, TRUB1, NDRG3, CUL5, RRM2, IQGAP1, UBE2M, OTUB1, CNOT3, TARDBP, EEF1A1, AIMP2, HSPA1L, DARS1, CCT5, CCT7, MOB1A, MAGED2, RAB11A, CNOT9, RACGAP1, SMC2, RNH1, UBAP2L,
AP1S1, SEC13, PRDX6, LRRC40, PDCD6IP, KARS1, PCBP1, RAB33B, LDHB, ALDOA, RUVBL1, GCC2, RPA1, TAGLN2, KPNB1, HSPA2, ARHGEF2, TRIM21, HRNR, RPLP0, PLOD2, EDC4, RPA3, RAB1A, UBA5,
PABPC3, LARS1, TUBB4B, NDRG1, FLII, WRNIP1, RAVER1, PDXDC1, TUBB6, ANXA7, SEPTIN9, RPL7, EIF3A, H2BC3, HSPA1B, XPO5, AP3B1, EIF4A1, DDX3Y, PSMC6, GCN1, NUCLEOLIN, YWHAQ, HNRNPK, NUDC,
PCMTD1, SMC4, TANC1, TRIM28, RFC5, EPB41L2, S100P, ADD1, ARL1, HNRNPU, CNOT7, HAS1, NIBAN2, TUBA1C, USP8, EIF4G1, SH3GLB2, TNPO1, ELOC, PRKAR2A, DRG1, PLOD3, KPNA1, SPART, HSP90AB1,
SHC1, CLASP2, TUBG1, EIF3B, S100A6, MYL12B, FASN, PABPC4, HUWE1, EIF6, IPO4, OXSR1, NACA, PFKP, SBNO1, KPNA6, EIF3L, EEF1A2, IPO9, PPFIA1, ATXN10, TUBA4A, WNK1, EIF4A2, EIF3K,
GAPVD1, RRN3, POLR2E, NCAPG, EIF3M, ACTB, MSH6, RAB35, UBR4, PSMA5, GLRX3, KIF11, PLA2G4A, IPO8, KIF14, PRDX1, EIF4A3, ANXA2, TPI1, CCAR2, UBR5, HEATR5A, TKT, BICD2, KNSTRN,
ETS2, SAR1A, HDLBP, PCBP2, UBXN7
